Organism: Caenorhabditis elegans
Source: WormCat

Genes (1):
- C14H10.2 (JAKMIP_CC3 domain-containing protein)

Category: Signaling: Janus
